RNF170 (Homo sapiens): relations recorded in curated interaction databases

RNF170 interacts with ABCB10 (IntAct/BioGRID) [PMID 28514442, 33961781]; AMFR (BioGRID) [PMID 32614325]; ASPHD2 (IntAct/BioGRID) [PMID 28514442, 33961781]; ATAD1 (BioGRID) [PMID 32614325]; ATP13A2 (IntAct/BioGRID) [PMID 28514442]; C6orf120 (BioGRID) [PMID 32614325]; CCR6 (BioGRID) [PMID 33961781]; CHMP4B (IntAct/BioGRID) [PMID 26496610]; COPS2 (BioGRID) [PMID 32614325]; DNAJC30 (IntAct/BioGRID) [PMID 32296183]; DUSP3 (BioGRID) [PMID 33961781]; ERLIN1 (IntAct/BioGRID) [PMID 28514442, 32614325, 33961781]; ERLIN2 (IntAct/BioGRID) [PMID 25882839, 28514442, 32614325, 33961781]; FXYD6 (BioGRID) [PMID 32296183]; GABBR2 (BioGRID) [PMID 33961781]; GCGR (BioGRID) [PMID 33961781]; GPR17 (BioGRID) [PMID 33961781]; HACD1 (IntAct/BioGRID) [PMID 32296183]; HSD17B12 (BioGRID) [PMID 32614325]; IDH2 (BioGRID) [PMID 32614325]; ITPR1 (BioGRID) [PMID 25882839, 35568199]; ITPR3 (BioGRID) [PMID 32614325]; LMBR1L (BioGRID) [PMID 31073040]; LPAR1 (IntAct/BioGRID) [PMID 26186194, 28514442]; MYH9 (IntAct/BioGRID) [PMID 26496610].
RNF170 interacts with P2RY12 (IntAct/BioGRID) [PMID 26186194, 28514442, 33961781]; PARD6B (IntAct/BioGRID) [PMID 26496610]; PDE3B (IntAct/BioGRID) [PMID 28514442, 33961781]; PLPP6 (IntAct/BioGRID) [PMID 32296183]; PON2 (BioGRID) [PMID 26186194]; PRICKLE3 (IntAct/BioGRID) [PMID 26496610]; PSMA6 (IntAct/BioGRID) [PMID 25416956]; RAB4B (IntAct/BioGRID) [PMID 26496610]; RDH14 (IntAct/BioGRID) [PMID 28514442, 33961781]; RETREG3 (IntAct/BioGRID) [PMID 26186194, 28514442, 33961781]; RNF185 (BioGRID) [PMID 32614325]; S100A9 (BioGRID) [PMID 32614325]; SGTA (IntAct/BioGRID) [PMID 32296183]; SGTB (IntAct/BioGRID) [PMID 32296183]; SLC35B2 (IntAct/BioGRID) [PMID 32296183]; SNAP47 (IntAct/BioGRID) [PMID 32296183]; SREBF2 (BioGRID) [PMID 33961781]; ST7L (IntAct/BioGRID) [PMID 28514442, 33961781]; STARD3 (IntAct/BioGRID) [PMID 32296183]; TGOLN2 (BioGRID) [PMID 35696571]; TLR3 (BioGRID) [PMID 31076723]; TM9SF4 (IntAct/BioGRID) [PMID 26496610]; TMBIM6 (IntAct/BioGRID) [PMID 28514442, 32614325]; TMCO1 (BioGRID) [PMID 32614325]; TMEM109 (IntAct/BioGRID) [PMID 32296183].
RNF170 interacts with TMEM97 (IntAct/BioGRID) [PMID 32296183]; TMUB1 (BioGRID) [PMID 33961781, 35961308]; TMX3 (BioGRID) [PMID 32614325]; TYW1 (IntAct/BioGRID) [PMID 28514442, 33961781]; UBE2D2 (BioGRID) [PMID 25882839, 29643511]; UBE2L3 (BioGRID) [PMID 29643511]; UBE2U (IntAct/BioGRID) [PMID 19690564]; UBQLN2 (BioGRID) [PMID 33277362]; UGGT1 (BioGRID) [PMID 32614325]; UPK2 (IntAct/BioGRID) [PMID 32296183].
RNF170 is in a complex with ERLIN1 (CORUM) [PMID 21610068]; ERLIN2 (CORUM) [PMID 21610068].